GAS2L1
Homo sapiens, Enrichr library BioPlex 2017

Set type: proteins that physically interact with the named protein or belong to its complex
Resource: http://bioplex.hms.harvard.edu/

Genes (18):
- CCNB1 (cyclin B1)
- CDKN2C (cyclin dependent kinase inhibitor 2C)
- CKS2 (CDC28 protein kinase regulatory subunit 2)
- DIS3 (DIS3 exosome endoribonuclease and 3'-5' exoribonuclease)
- EPN1 (epsin 1)
- GNB1L (G protein subunit beta 1 like)
- GSN (gelsolin)
- HECTD3 (HECT domain E3 ubiquitin protein ligase 3)
- KLHL42 (kelch like family member 42)
- LRRFIP1 (LRR binding FLII interacting protein 1)
- MAPRE1 (microtubule associated protein RP/EB family member 1)
- MAPRE3 (microtubule associated protein RP/EB family member 3)
- PLCG1 (phospholipase C gamma 1)
- RBM12 (RNA binding motif protein 12)
- SH3KBP1 (SH3 domain containing kinase binding protein 1)
- SNX5 (sorting nexin 5)
- USP7 (ubiquitin specific peptidase 7)
- WDR45B (WD repeat domain 45B)
